Organism: Homo sapiens
Source: Harmonizome
curated annotations of genes with molecular functions

PGK1, PGK2 (phosphoglycerate kinase activity; Catalysis of the reaction: 3-phospho-D-glycerate + ATP = 3-phospho-D-glyceroyl phosphate + ADP + H(+). (Gene Ontology, GO_0004618))
HAAO (3-hydroxyanthranilate 3,4-dioxygenase activity; Catalysis of the reaction: 3-hydroxyanthranilate + O(2) = cis,cis-2-amino-3-(3-oxoprop-1-enyl)but-2-enedioate + H(+). (Gene Ontology, GO_0000334))
ANXA1, ANXA2 (phospholipase A2 inhibitor activity; Stops, prevents or reduces the activity of the enzyme phospholipase A2. (Gene Ontology, GO_0019834))
DUS2 (tRNA-dihydrouridine20 synthase activity)
SEPHS1, SEPHS2 (selenide, water dikinase activity; Catalysis of the reaction: ATP + H(2)O + hydrogen selenide = AMP + 3 H(+) + phosphate + selenophosphorate. (Gene Ontology, GO_0004756))
ADAT2, ADAT3 (tRNA-specific adenosine-34 deaminase activity)
IL18R1, IL18RAP (interleukin-18 receptor activity; Combining with interleukin-18 and transmitting the signal from one side of the membrane to the other to initiate a change in cell activity. (Gene Ontology, GO_0042008))
FAHD1, FAHD2A, FAHD2B (oxaloacetate tautomerase activity)
MPPED2, RAB26 (GMP binding; Interacting selectively and non-covalently with GMP, guanosine monophosphate. (Gene Ontology, GO_0019002))
PDF (peptide deformylase activity; Catalysis of the reaction: formyl-L-methionyl peptide + H2O = formate + methionyl peptide. (Gene Ontology, GO_0042586))
ADPRM (2',3'-cyclic-nucleotide 2'-phosphodiesterase activity)
NANS (N-acylneuraminate-9-phosphate synthase activity; Catalysis of the reaction: H2O + phosphoenolpyruvate + N-acyl-D-mannosamine 6-phosphate = phosphate + N-acylneuraminate 9-phosphate. (Gene Ontology, GO_0047444))
FAHD1, PCDHB16 (oxaloacetate decarboxylase activity; Catalysis of the reaction: oxaloacetate = pyruvate + CO2. (Gene Ontology, GO_0008948))
DHFR2 (folate reductase activity)
SLC5A7 (choline:sodium symporter activity; Catalysis of the transfer of a solute or solutes from one side of a membrane to the other according to the reaction: choline(out) + Na+(out) = choline(in) + Na+(in). (Gene Ontology, GO_0005307))
GTF3C5, MAF1, MTOR (5S rDNA binding; Interacting selectively and non-covalently with the 5S rDNA sequence encoding ribosomal 5S rRNA, which is individually transcribed by RNA polymerase III, rather than by RNA polymerase I, in species where it exists. (Gene Ontology, GO_0080084))
ACSS1, ACSS2, ACSS3 (propionate-CoA ligase activity)
IL13 (interleukin-13 receptor binding; Interacting selectively and non-covalently with the interleukin-13 receptor. (Gene Ontology, GO_0005144))
CX3CL1 (CXCR1 chemokine receptor binding)
CS (citrate (Si)-synthase activity; Catalysis of the reaction: acetyl-CoA + H2O + oxaloacetate = citrate + CoA, where the acetyl group is added to the si-face of oxaloacetate; acetyl-CoA thus provides the two carbon atoms of the pro-S carboxymethyl group. (Gene Ontology, GO_0004108))
GPR55, PCDHA4, PCDHA6 (cannabinoid receptor activity; Combining with a cannabinoid to initiate a change in cell activity. Cannabinoids are a class of diverse chemical compounds that include the endocannabinoids and the phytocannabinoids. (Gene Ontology, GO_0004949))
ABHD1, ABHD15, ABHD2, ABHD3 (short-chain carboxylesterase activity; Catalysis of the reaction: a carboxylic ester + H2O = an alcohol + a carboxylic anion, where the carboxylic chain has 8 or fewer carbon atoms. (Gene Ontology, GO_0034338))
DERA (deoxyribose-phosphate aldolase activity; Catalysis of the reaction: 2-deoxy-D-ribose 5-phosphate = D-glyceraldehyde 3-phosphate + acetaldehyde. (Gene Ontology, GO_0004139))
ADCY10 (bicarbonate binding)
CAMKMT (calmodulin-lysine N-methyltransferase activity; Catalysis of the reaction: S-adenosyl-L-methionine + calmodulin L-lysine = S-adenosyl-L-homocysteine + calmodulin N6-methyl-L-lysine. (Gene Ontology, GO_0018025))
UPP2 (deoxyuridine phosphorylase activity)
C3 (C5L2 anaphylatoxin chemotactic receptor binding; Interacting selectively and non-covalently with a C5L2 anaphylatoxin chemotactic receptor. (Gene Ontology, GO_0031715))
GALP, SPX (galanin receptor binding; Interacting selectively and non-covalently with a galanin receptor. (Gene Ontology, GO_0031763))
FTCD (glutamate formimidoyltransferase activity; Catalysis of the reaction: 5-formimidoyltetrahydrofolate + L-glutamate = tetrahydrofolate + N-formimidoyl-L-glutamate. (Gene Ontology, GO_0030409))
MVD (diphosphomevalonate decarboxylase activity; Catalysis of the reaction: (R)-5-diphosphomevalonate + ATP = ADP + CO(2) + H(+) + isopentenyl diphosphate + phosphate. (Gene Ontology, GO_0004163))

Collection: GO Molecular Function Annotations 2025
